Gene set: TG(20:2n6/18:2(9Z,12Z)/22:5(7Z,10Z,13Z,16Z,19Z))
Species: Homo sapiens
Database: Harmonizome dataset HMDB Metabolites of Enzymes
Link: http://www.hmdb.ca/metabolites/HMDB53469
Set type: metabolite
Association: protein-metabolite associations by manual literature curation
Measurement: association by literature curation

Genes (34):
PNLIP APOA4 CEL LIPG LIPE APOE P4HB MGLL CPT1B APOB MOGAT2 PNLIPRP1 CPT2 LIPC APOA5 SLC27A1 CES1 PNLIPRP2 LPL DGAT1 LIPF PNPLA4 MTTP LIPA APOC3
MOGAT3 CPT1A DGAT2 CD36 MOGAT1 PNPLA3 APOA1 CETP PLB1
